microRNA set: GO0003945 n acetyllactosamine synthase activity
Species: Mus musculus
Database: miEAA, miRWalk GO mature

microRNAs (5):
mmu-miR-124-3p, mmu-miR-7b-5p, mmu-miR-340-5p, mmu-miR-181a-5p, mmu-miR-9-5p
